# transcription from RNA polymerase II promoter (GO:0006366)

Organism: Caenorhabditis elegans
Source: WormEnrichr library GO Biological Process 2018
Set type: genes annotated to a Gene Ontology biological process

Genes (42):
aha-1, ama-1, C27F2.10, cdk-12, cdk-9, cpsf-3, elof-1, emb-5, gtf-2E1, gtf-2E2, gtf-2H1, hif-1, hlh-1, hlh-2, hlh-3, hlh-6, mdt-18, mxl-3, pbrm-1, pcf-11, pqn-51, rpb-4, rpb-7, rpb-9, sbp-1,
snpc-1.1, snpc-1.2, snpc-1.3, spt-16, spt-5, ssup-72, taf-2, taf-6.1, taf-6.2, taf-9, tbp-1, tceb-3, tlf-1, ttx-1, xpb-1, xpd-1, zip-2
